Organism: Homo sapiens
Source: miEAA, miRTarBase mature

microRNAs (15):
hsa-miR-129-5p, hsa-miR-132-3p, hsa-miR-212-3p, hsa-miR-216b-3p, hsa-miR-3121-3p, hsa-miR-329-3p, hsa-miR-362-3p, hsa-miR-3941, hsa-miR-4639-5p, hsa-miR-603, hsa-miR-6508-5p, hsa-miR-6885-3p, hsa-miR-708-3p, hsa-miR-8067, hsa-miR-8485

microRNA set: CCDC169
